Transcription factor: CEBPZ (CCAAT enhancer binding protein zeta)
Species: Homo sapiens
Database: ChEA3 tissue library, prostate
Content: genes co-expressed with the factor in samples of this tissue

Co-expressed genes (300):
CWC22, WDR43, MTIF2, MPHOSPH10, WDR75, PSMD1, VRK2, GTF3C3, PNO1, KIF15, TRMT6, RAD18, NOL10, ZC3H15, POLD3, BRIX1, NOAZFP, LYAR, CWC27, PUM3, CKAP2L, CIP2A, CENPE, ALKBH8, NOL8,
MSH2, NOL7, VRK1, DUSP12, ZNF281, WDR36, RNASEH1, IWS1, FBXO5, CCT4, DEK, FIP1L1, METAP2, PWP1, NOC3L, CCDC43, GEMIN5, AIMP1, WDCP, GPATCH4, NDUFAF2, UTP14A, TAF2, DNAJC21, DDX1,
NEIL3, CISD1, E2F6, CPSF3, DNAJC2, NUP35, GNPAT, OGFOD1, CHRAC1, DEMA1, TPRKB, PUS7, NUDCD1, SNW1, PSMD14, SENP1, ARL13B, NUP107, RBBP8, ZFR, ASPM, MRPS10, NIFK, NAA15, TGS1,
SPDL1, RP11-449H3.3, NUCLEOLIN, TAF1B, MRPL35, FOXN2, UTP15, RBM27, ACP1, EIF2S2, TBC1D31, KIF14, TXLNG, TMA16, LSG1, ESF1, EXOSC9, NMD3, SLC4A1AP, NCAPH, ETAA1, CTNNAL1, KIF23, EXO1, ASNSD1,
DTL, MBD4, CEP152, BUB1, SMC6, SUPT16H, ANLN, RPS27A, KIF20B, TAF1A, KCMF1, SMC2, UTP20, DDX46, HTRA2, SLC30A6, PMS1, PDCD10, ANP32E, LIN9, LSM6, POC5, COIL, TOPBP1, SDAD1,
KIF18A, BRAP, ORC3, CLSPN, NDC80, RMP64, BZW1, CUL3, MNAT1, SCFD2, TMEM237, UTP3, POLR1B, CKAP2, UBA2, SKP2, NOM1, ATL2, KIF2A, TOPORS, PRPF40A, TTK, HYLS1, MIS18A, DDX50,
RBM34, U2SURP, FANCL, TGDS, POLR3G, UTP23, BAZ1A, ING3, SLU7, TTC27, RIOK1, FANCM, BOLA3, BRIP1, RAD51AP1, SSB, SNRNP27, SMARCA5, POLR1F, THG1L, FASTKD2, PLRG1, DPH3, RIOK2, MSH6,
AGPS, OSBPL11, TIMCC, ETF1, MFAP1, DNAJC25, WDHD1, ABCE1, WDR12, CHCHD3, SRPK1, HSPA9, MOB1A, RFC1, XRCC5, C1D, TCOF1, SGO1, RBBP5, PSMC1, TRMT5, FRG1, MRPS30, CTCF, NUP153,
RARS1, CLINT1, TBC1D23, RBL1, DDX10, UTP25, DIMT1, BRCC3, NUP37, UPF3B, RNGTT, UCHL5, SPAG1, PALB2, ISY1, SNRPB2, SGO2, CHAC2, RWDD2B, PLK4, ZNF280C, EIF5, NPM1, KNL1, KIF4A,
LSM3, SEPTIN7, PNPT1, PRPF4, NUF2, MRPS9, ZCCHC7, TIPIN, DPM1, SLF1, MCUB, NIP7, TXNDC9, GAS2L3, ADK, RRP36, HNRNPAB, CDV3, PTMA, GTPBP8, DSN1, FSAF1, GAR1, LRPPRC, NCAPG,
DYNC1LI1, PTPN11, SNRPG, RFC5, KPNA3, ZNF35, SREK1IP1, YIPF5, XRN2, SKA2, SMC4, XRCC4, PSMD7, TBP, PA2G4, FTSJ3, ZBTB2, LTV1, DHX35, MCM8, PCGF1, MIMS1, QRSL1, UCK2, BLM,
ATF1, GTF2F2, CDC27, SMC3, KIF11, DHX57, CDYL, NIF3L1, EZH2, GPATCH11, NT5C3A, DCAF13, RAD21, SNX6, PSMG1, DARS1, SNRPD1, LAPTM4B, SLBP, SRP72, RFC4, POP1, DIAPH3, MIS18BP1, MRPL1
